Organism: Homo sapiens
Source: MSigDB 2026.2.Hs, Human Phenotype Ontology

Members (186):
AGPAT2, AKT1, AKT2, ALG9, ALMS1, ANTXR2, AR, ARL6, ATM, BAZ1B, BBIP1, BBS1, BBS10, BBS12, BBS2, BBS4, BBS5, BBS7, BBS9, BMP15, BNC1, BSCL2, BUD23, C14orf39, CBX2,
CDC20, CEP19, CEP290, CFAP418, CHD7, CHEK1, CIDEC, CLIP2, CLPP, CORIN, CPLX1, CTBP1, CYB5A, CYP11B1, CYP17A1, CYP19A1, DAP3, DCAF17, DHH, DHX37, DMRT1, DNAJC30, DUSP6, EIF4H, ELN,
EMX2, ERAL1, ESR1, F7, FBXO43, FGF17, FGF8, FGFR1, FIGLA, FKBP6, FLT1, FOXL2, FSHR, GATA4, GNAS, GNRH1, GNRHR, GTF2I, GTF2IRD1, GTF2IRD2, HARS2, HFM1, HNF1A, HROB, HS6ST1,
IFT172, IFT27, IFT74, INSR, KISS1, KISS1R, KPNA7, LARS2, LEP, LEPR, LETM1, LHB, LIMK1, LIPE, LMNA, LMNB2, LZTFL1, MAP3K1, MCM8, METTL27, MID1, MKKS, MKS1, MMP14, MMP2,
MOS, MRPS22, MSH3, MSH4, MSX1, MT-CYB, NCF1, NDNF, NELFA, NHLH2, NLRP2, NLRP5, NLRP7, NOBOX, NPHP1, NR0B1, NR5A1, NSD2, NSMF, NTHL1, NUP107, OFD1, PADI6, PANX1, PATL2,
PAX6, PDE11A, PHKA2, PHKB, PHKG2, PIGG, PIK3CA, PIK3R1, PLAAT3, PLIN1, PMM2, POLR3H, POR, PPARG, PPP1R12A, PPP2R3C, PRKAR1A, PRLR, PROK2, PROKR2, PSMC3IP, PTEN, PTPN11, RFC2, SCAPER,
SCLT1, SDCCAG8, SETBP1, SETD2, SLC37A4, SOX3, SOX9, SPIDR, SPRY4, SRY, STAG3, STK11, STOX1, STX1A, TAC3, TACR3, TBL2, TBX1, TLE6, TMEM270, TP63, TRIM32, TRPV6, TTC8, TUBB8,
VAMP7, VPS37D, WDPCP, WDR11, WEE2, WT1, WWOX, ZFP36L2, ZFPM2, ZPR1, ZSWIM7

Set: HP_ABNORMAL_OVARIAN_MORPHOLOGY
Abnormal ovarian morphology
Exact source: HP:0031065
